Cancer-associated fibroblast, Kidney, Renal Clear Cell Carcinoma
Homo sapiens, CellMarker 2.0

Papers: Integration of intratumoral RASSF10 expression and tumor-associated macrophages into the established clinical indicators better predicts the prognosis of clear cell renal cell carcinoma patients. Oncoimmunology 2020 (PMID 32313718)
Tissue: Kidney
Condition: Renal Clear Cell Carcinoma

Marker genes (1):
- α-SMA: experiment (PMID 32313718)
